# Serpine1

Organism: Mus musculus
Source: miEAA, miRTarBase mature

microRNAs (15):
- mmu-miR-125b-2-3p
- mmu-miR-1894-3p
- mmu-miR-1943-5p
- mmu-miR-1970
- mmu-miR-224-5p
- mmu-miR-30a-5p
- mmu-miR-30b-5p
- mmu-miR-30c-5p
- mmu-miR-30d-5p
- mmu-miR-30e-5p
- mmu-miR-320-3p
- mmu-miR-3470b
- mmu-miR-384-5p
- mmu-miR-599
- mmu-miR-875-3p
